GO term: positive regulation of extrinsic apoptotic signaling pathway
Species: Danio rerio
Database: Gene Ontology annotations
Description: Any process that activates or increases the frequency, rate or extent of extrinsic apoptotic signaling pathway.
Identifier: GO:2001238
Synonyms: positive regulation of extrinsic apoptotic signalling pathway
Parent terms: is a positive regulation of apoptotic signaling pathway; is a regulation of extrinsic apoptotic signaling pathway
Regulates: positively regulates extrinsic apoptotic signaling pathway
Aspect: biological process
Evidence codes: IBA biological aspect of ancestor; IEA electronic annotation

Genes annotated directly (1):
- fadd (Fas associated via death domain): involved in, IEA

Genes annotated directly: involved in, IBA (4):
- tnfb (tumor necrosis factor b (TNF superfamily, member 2))
- bcl10 (BCL10 immune signaling adaptor)
- si:ch211-218c6.8 (si:ch211-218c6.8)
- si:ch211-158d24.4 (si:ch211-158d24.4)
